Disease: lichen disease
Species: Rattus norvegicus
Database: Alliance of Genome Resources disease annotations
Description: Conditions in which there is histological damage to the lower epidermis along with a grouped chronic inflammatory infiltrate in the papillary dermis disturbing the interface between the epidermis and dermis. LICHEN PLANUS is the prototype of all lichenoid eruptions. (From Rook et al., Textbook of Dermatology, 4th ed, p398)
Identifier: DOID:8574
Synonyms: Licheniform Eruption; licheniform eruptions; Lichenoid Eruption; lichenoid eruptions
Parent terms: is a Papulosquamous Skin Diseases
Child terms with annotated genes: lichen planus (4)
Evidence codes: IEA electronic annotation

Associated genes (2):
- Eln (elastin): marker via orthology, IEA based on ELN (Hsa)
- Il1rn (interleukin 1 receptor antagonist): implicated via orthology, IEA based on IL1RN (Hsa)

Further genes annotated to more specific terms (4):
Cat Cd40 Cd40lg Ripk1
